# primary ciliary dyskinesia 26

Organism: Homo sapiens
Source: Alliance of Genome Resources disease annotations
Evidence codes: IAGP association of genotype and phenotype

A primary ciliary dyskinesia that is characterized by autosomal recessive inheritance with inner and outer dynein arm defect, neonatal respiratory distress, recurrent upper and lower airway disease, bronchiectasis, and variable occurence of laterality defects and has material basis in homozygous or compound heterozygous mutation in the C21ORF59 gene on chromosome 21q22.

Associated genes (1):
- CFAP298 (cilia and flagella associated protein 298): implicated, IAGP

Identifier: DOID:0110627
Synonyms: CFAP298-RELATED DISORDERS; CILD26; primary ciliary dyskinesia 26 with or without situs inversus
Parent terms: is a primary ciliary dyskinesia
